Bardet-Biedl syndrome 22
Xenopus tropicalis, Alliance of Genome Resources disease annotations

A Bardet-Biedl syndrome that is retinitis pigmentosa, obesity, polydactyly, hypogonadism, and intellectual disability has material basis in compound heterozygous or homozygous mutation in the IFT74 gene on chromosome 9p21.

Identifier: DOID:0081011
Synonyms: BBS22
Parent terms: is a Bardet-Biedl syndrome
Evidence codes: IEA electronic annotation

Associated genes (1):
- ift74 (intraflagellar transport 74): implicated via orthology, IEA based on IFT74 (Hsa)
